spinal cord marginal layer
Mus musculus, Alliance of Genome Resources curated wild-type expression

Identifier: EMAPA:17583
Parent terms: part of spinal cord lateral wall
Aspect: anatomical structure

Genes expressed here (76):
- Atp1b1 (ATPase, Na+/K+ transporting, beta 1 polypeptide): (TS23, RNA in situ) PMID:21267068
- Slc12a5 (solute carrier family 12, member 5): (TS20, immunohistochemistry) PMID:23044470
- Acvr1b (activin A receptor, type 1B): (TS20, RNA in situ) PMID:7577669
- Nkx2-2 (NK2 homeobox 2): (TS21, immunohistochemistry) PMID:17332510; (TS22, immunohistochemistry) PMID:17332510; 1 more
- Nes (nestin): (TS23, immunohistochemistry) PMID:9364068; (TS21, immunohistochemistry) PMID:9364068
- Kitl (kit ligand): (TS22, RNA in situ) PMID:1714375
- Cdh2 (cadherin 2): (TS20, immunohistochemistry) PMID:9240562
- Sema4a (sema domain, immunoglobulin domain (Ig), transmembrane domain (TM) and short cytoplasmic domain, (semaphorin) 4A): (TS20, RNA in situ) PMID:8812066
- Slk (STE20-like kinase): (TS22, immunohistochemistry) PMID:12480135
- Kit (Kit proto-oncogene receptor tyrosine kinase): (TS22, RNA in situ) PMID:1714375; (TS20, RNA in situ) PMID:1714375
- Btg3 (BTG anti-proliferation factor 3): (TS20, RNA in situ) PMID:9632145
- Pten (phosphatase and tensin homolog): (TS21, immunohistochemistry) PMID:9990064
- Cspg4 (chondroitin sulfate proteoglycan 4): (TS22, immunohistochemistry) PMID:11329183
- Lpin1 (lipin 1): (TS23, RNA in situ) PMID:21267068
- Plp1 (proteolipid protein (myelin) 1): (TS27, RNA in situ) PMID:7869079
- Snca (synuclein, alpha): (TS20, immunohistochemistry) PMID:19885730; (TS22, immunohistochemistry) PMID:19885730
- Ndrg3 (N-myc downstream regulated gene 3): (TS22, RNA in situ) PMID:10581191
- Pax2 (paired box 2): (TS22, immunohistochemistry) PMID:1457381; (TS20, immunohistochemistry) PMID:1457381
- Slc6a1 (solute carrier family 6 (neurotransmitter transporter, GABA), member 1): (TS21, immunohistochemistry) PMID:24412234; (TS20, immunohistochemistry) PMID:24412234; 1 more
- Add2 (adducin 2): (TS23, RNA in situ) PMID:21267068
- Shc4 (SHC (Src homology 2 domain containing) family, member 4): (TS22, immunohistochemistry) PMID:21117147
- Slc1a3 (solute carrier family 1 (glial high affinity glutamate transporter), member 3): (TS26, immunohistochemistry) PMID:9364068; (TS23, immunohistochemistry) PMID:9364068; 4 more
- Nf2 (neurofibromin 2): (TS21, RNA in situ) PMID:8930405; (TS21, immunohistochemistry) PMID:8930405
- Rest (RE1-silencing transcription factor): (TS20, RNA in situ) PMID:7871435
- L1cam (L1 cell adhesion molecule): (TS22, immunohistochemistry) PMID:11329126; (TS22, immunohistochemistry) PMID:8875322; 3 more
- Hoxc9 (homeobox C9): (TS23, RNA in situ) PMID:1723949; (TS21, RNA in situ) PMID:1723949
- Prkn (parkin RBR E3 ubiquitin protein ligase): (TS22, immunohistochemistry) PMID:11675120
- Chrd (chordin): (TS20, RNA in situ) PMID:10767089
- Tfdp1 (transcription factor Dp 1): (TS26, RNA in situ) PMID:9376316
- Slc32a1 (solute carrier family 32 (GABA vesicular transporter), member 1): (TS20, immunohistochemistry) PMID:23044470
- Olig3 (oligodendrocyte transcription factor 3): (TS28, immunohistochemistry) PMID:25350849; (TS22, immunohistochemistry) PMID:25350849; 2 more
- Sox10 (SRY (sex determining region Y)-box 10): (TS28, immunohistochemistry) PMID:26525805; (TS26, immunohistochemistry) PMID:26525805
- Sema5b (sema domain, seven thrombospondin repeats (type 1 and type 1-like), transmembrane domain (TM) and short cytoplasmic domain, (semaphorin) 5B): (TS20, RNA in situ) PMID:8812066
- Gad2 (glutamic acid decarboxylase 2): (TS20, immunohistochemistry) PMID:23044470
- Oprl1 (opioid receptor-like 1): (TS23, RNA in situ) PMID:21267068
- Washc5 (WASH complex subunit 5): (TS23, RNA in situ) PMID:21267068
- Ccnd2 (cyclin D2): (TS21, RNA in situ) PMID:7624053
- Irx5 (Iroquois homeobox 5): (TS21, RNA in situ) PMID:10704856
- Mbp (myelin basic protein): (TS26, immunohistochemistry) PMID:26525805
- Hoxd4 (homeobox D4): (TS23, RNA in situ) PMID:21267068
- Gfap (glial fibrillary acidic protein): (TS26, immunohistochemistry) PMID:7789261; (TS24, immunohistochemistry) PMID:12842915
- Sox13 (SRY (sex determining region Y)-box 13): (TS28, immunohistochemistry) PMID:26525805; (TS26, immunohistochemistry) PMID:26525805
- Ntrk3 (neurotrophic tyrosine kinase, receptor, type 3): (TS20, immunohistochemistry) PMID:16510500
- Zcchc12 (zinc finger, CCHC domain containing 12): (TS23, RNA in situ) PMID:21267068
- Irx2 (Iroquois homeobox 2): (TS21, RNA in situ) PMID:10704856
- Mtss2 (MTSS I-BAR domain containing 2): (TS20, RNA in situ) PMID:18413296
- Map3k12 (mitogen-activated protein kinase kinase kinase 12): (TS24, immunohistochemistry) PMID:15749080
- Cntn2 (contactin 2): (TS22, immunohistochemistry) PMID:11329126; (TS20, immunohistochemistry) PMID:11329126; 1 more
- E2f4 (E2F transcription factor 4): (TS20, RNA in situ) PMID:9376316; (TS26, RNA in situ) PMID:9376316
- Ccnd1 (cyclin D1): (TS21, RNA in situ) PMID:7624053
- Tubb3 (tubulin, beta 3 class III): (TS24, immunohistochemistry) PMID:15749080; (TS22, immunohistochemistry) PMID:11329183; 3 more
- Nefm (neurofilament, medium polypeptide): (TS20, immunohistochemistry) PMID:16510500; (TS21, immunohistochemistry) PMID:16510500
- Gad1 (glutamate decarboxylase 1): (TS21, immunohistochemistry) PMID:23044470; (TS20, immunohistochemistry) PMID:23044470
- Ednrb (endothelin receptor type B): (TS20, RNA in situ) PMID:9425902
- Robo3 (roundabout guidance receptor 3): (TS21, immunohistochemistry) PMID:30697732; (TS22, immunohistochemistry) PMID:30697732
- Nrcam (neuronal cell adhesion molecule): (TS22, immunohistochemistry) PMID:11329126; (TS24, immunohistochemistry) PMID:11329126; 1 more
- Gpm6a (glycoprotein m6a): (TS21, immunohistochemistry) PMID:1286213
- Rgma (repulsive guidance molecule family member A): (TS22, RNA in situ) PMID:14985445
- Clip2 (CAP-GLY domain containing linker protein 2): (TS23, RNA in situ) PMID:21267068
- Prkd3 (protein kinase D3): (TS21, immunohistochemistry) PMID:18439271
- Gpm6b (glycoprotein m6b): (TS21, immunohistochemistry) PMID:1286213
- Clec10a (C-type lectin domain family 10, member A): (TS22, immunohistochemistry) PMID:9613827
- Mllt11 (myeloid/lymphoid or mixed-lineage leukemia; translocated to, 11): (TS21, RNA in situ) PMID:24839873; (TS21, immunohistochemistry) PMID:24839873
- Ntrk1 (neurotrophic tyrosine kinase, receptor, type 1): (TS20, immunohistochemistry) PMID:16510500; (TS21, immunohistochemistry) PMID:16510500
- Sema4b (sema domain, immunoglobulin domain (Ig), transmembrane domain (TM) and short cytoplasmic domain, (semaphorin) 4B): (TS20, RNA in situ) PMID:8812066
- Mmp9 (matrix metallopeptidase 9): (TS23, RNA in situ) PMID:7493406
- Stmn2 (stathmin-like 2): (TS20, RNA in situ) PMID:7871435
- Hes3 (hes family bHLH transcription factor 3): (TS20, RNA in situ) PMID:9152013
- Nefl (neurofilament, light polypeptide): (TS22, immunohistochemistry) PMID:1457381
- Prdm8 (PR domain containing 8): (TS21, immunohistochemistry) PMID:19616129
- Dnajc6 (DnaJ heat shock protein family (Hsp40) member C6): (TS23, RNA in situ) PMID:21267068
- Olig2 (oligodendrocyte transcription factor 2): (TS21, immunohistochemistry) PMID:17332510; (TS22, immunohistochemistry) PMID:17332510
- Alk (anaplastic lymphoma kinase): (TS24, immunohistochemistry) PMID:16458083; (TS23, immunohistochemistry) PMID:16458083; 3 more
- Nr5a2 (nuclear receptor subfamily 5, group A, member 2): (TS20, RNA in situ) PMID:10559496; (TS22, RNA in situ) PMID:10559496
- Myrf (myelin regulatory factor): (TS26, immunohistochemistry) PMID:32266943; (TS26, immunohistochemistry) PMID:26525805
- Mapk8ip3 (mitogen-activated protein kinase 8 interacting protein 3): (TS21, immunohistochemistry) PMID:11274738; (TS22, immunohistochemistry) PMID:11274738; 3 more
